# MP_ABNORMAL_LEUKOCYTE_MIGRATION

Organism: Mus musculus
Source: MSigDB 2026.2.Mm, Mammalian Phenotype Ontology

altered ability of blood leukocytes to move within or between different tissues and organs of the body by binding to high endothelial venules (HEV), then tethering and rolling along the luminal aspects of HEV

Members (165):
Actn4, Adam17, Adora2b, Angptl2, Aoc3, Arhgap25, Arhgap45, Arhgef6, B4galt1, B4gat1, Bmal1, Capn1, Ccl2, Ccr1, Ccr10, Ccr2, Ccr5, Ccr6, Ccr7, Ccrl2, Cd163, Cd22, Cd36, Cd40lg, Cd44,
Cd82, Cd99l2, Cdh5, Cdkn1a, Chst2, Chst4, Cmklr1, Cnn2, Coro1a, Csf1, Csf2, Ctsc, Cttn, Cx3cr1, Cxcl13, Cxcr3, Cxcr5, Cytip, Diaph1, Dock10, Dock11, Dock2, Dock8, Edil3, Esam,
Esm1, Evl, F2rl1, F3, Fas, Fcer2a, Flt1, Flt3l, Foxo6, Fpr2, Fscn1, Fut4, Fut7, Fyb1, Galnt1, Gcnt1, Glb1, Glg1, Gmfg, Gnai2, Gpr132, Gpr15lg, Gpr34, Gpsm3, Hpse,
Icam1, Ifng, Ifngr2, Il33, Il4ra, Inpp5d, Itga4, Itgal, Itgam, Itgb2, Itgb3, Itgb7, Lgals3, Lilrb4a, Litaf, Lpar4, Lpar6, Lrch1, Lsp1, Ltb4r1, Marco, Mcoln2, Mdk, Mmp28, Mmp7,
Mospd2, Mpz, Msn, Mtor, Myo1g, Myo9b, Ndrg2, Nedd9, Nfe2l2, Ninj1, Nkx2-3, Nlrp12, Nos1, Nos3, Parp1, Pax5, Pik3cg, Pilra, Pla2g2d, Plau, Plcg2, Plec, Plet1, Plgrkt, Pon2,
Ppbp, Ppp1r18, Ptges, Ptk2b, Ptn, Rab13, Rap1a, Rassf5, Rel, Rgs1, Rock1, S100a4, S100a9, S1pr1, Sele, Sell, Selp, Selplg, Sgpl1, Sh2d3c, Slc35c1, Sphk2, Spp1, St3gal4, St3gal6,
Stat6, Stk4, Tax1bp1, Tbx21, Thbd, Tlr2, Tlr4, Tlr5, Tlr9, Tmem102, Tmem268, Traf3ip2, Trpv2, Vdr, Vim

Exact source: MP:0003156
